glial cell proliferation
Sus scrofa, Gene Ontology annotations

The multiplication or reproduction of glial cells by cell division, resulting in the expansion of their population. Glial cells exist throughout the nervous system, and include Schwann cells, astrocytes, and oligodendrocytes among others.

Identifier: GO:0014009
Synonyms: glia proliferation
Parent terms: is a cell population proliferation; part of gliogenesis
Child terms with annotated genes: Schwann cell proliferation (1); microglial cell proliferation (5)
Aspect: biological process
Evidence codes: IEA electronic annotation; ISS sequence or structural similarity

Genes annotated directly (2):
- SOX11 (SRY-box transcription factor 11): involved in, ISS; IEA
- SOX4 (SRY-box transcription factor 4): involved in, ISS; IEA

Further genes annotated to more specific terms (6):
- CLU (clusterin)
- CSF1 (colony stimulating factor 1)
- CSF1R (colony stimulating factor 1 receptor)
- IL34 (interleukin 34)
- NF2 (NF2, moesin-ezrin-radixin like (MERLIN) tumor suppressor)
- TREM2 (triggering receptor expressed on myeloid cells 2)
